Disease: Ventricular Fibrillation
Species: Mus musculus
Database: Rat Genome Database disease ontology annotations
Description: A potentially lethal cardiac arrhythmia that is characterized by uncoordinated extremely rapid firing of electrical impulses (400-600/min) in HEART VENTRICLES. Such asynchronous ventricular quivering or fibrillation prevents any effective cardiac output and results in unconsciousness (SYNCOPE). It is one of the major electrocardiographic patterns seen with CARDIAC ARREST.
Identifier: DOID:9000184
Synonyms: ventricular fibrillations
Parent terms: is a Cardiac Arrhythmias
Child terms with annotated genes: Paroxysmal Ventricular Fibrillation (9)
Evidence codes: IAGP association of genotype and phenotype; ISO sequence orthology

Genes annotated directly (25):
- Adora1 (adenosine A1 receptor): ISO PMID:20334814
- Acta1 (actin alpha 1, skeletal muscle): ISO PMID:16452123
- Akap9 (A kinase anchor protein 9): ISO from ClinVar
- Ins2 (insulin II): ISO from CTD PMID:5348156
- Kcne2 (potassium voltage-gated channel, Isk-related subfamily, gene 2): ISO from CTD PMID:10219239
- Epo (erythropoietin): ISO from CTD PMID:18156309
- Scn10a (sodium channel, voltage-gated, type X, alpha): ISO from CTD PMID:20062061
- Alpk3 (alpha-kinase 3): ISO from ClinVar PMID:25741868
- Egfr (epidermal growth factor receptor): treatment, ISO PMID:22028338
- Abcc9 (ATP-binding cassette, sub-family C member 9): ISO PMID:15115899
- Scn5a (sodium channel, voltage-gated, type V, alpha): ISO PMID:11786529; ISO from ClinVar PMID:17675083
- Mybpc3 (myosin binding protein C, cardiac): ISO from ClinVar PMID:11499719
- Scn1b (sodium channel, voltage-gated, type I, beta): ISO from ClinVar PMID:22987075
- Ryr2 (ryanodine receptor 2, cardiac): ISO from ClinVar PMID:12106942
- Cacnb2 (calcium channel, voltage-dependent, beta 2 subunit): ISO from ClinVar PMID:28492532
- Hmox1 (heme oxygenase 1): IAGP PMID:12958158
- Fkbp1b (FK506 binding protein 1b): ISO PMID:17506935
- Tnni3 (troponin I, cardiac 3): ISO from ClinVar PMID:12860912
- Myh6 (myosin, heavy polypeptide 6, cardiac muscle, alpha): ISO from ClinVar PMID:15735645
- Plau (plasminogen activator, urokinase): ISO from CTD PMID:9083243
- Kcnj8 (potassium inwardly-rectifying channel, subfamily J, member 8): ISO from CTD PMID:19120683
- Kcnj2 (potassium inwardly-rectifying channel, subfamily J, member 2): ISO from ClinVar PMID:25741868
- Ace (angiotensin I converting enzyme): treatment, ISO PMID:25663023
- F2 (coagulation factor II): ISO PMID:16649726
- Cic (capicua transcriptional repressor): ISO from ClinVar

Further genes annotated to more specific terms (6):
- Dpp6 (dipeptidylpeptidase 6)
- Lmna (lamin A)
- Dsp (desmoplakin)
- Kcnh2 (potassium voltage-gated channel, subfamily H (eag-related), member 2)
- Snta1 (syntrophin, acidic 1)
- Myh7 (myosin, heavy polypeptide 7, cardiac muscle, beta)
